Gene set: TG(16:1(9Z)/18:2(9Z,12Z)/18:3(6Z,9Z,12Z))
Species: Homo sapiens
Database: Harmonizome dataset HMDB Metabolites of Enzymes
Link: http://www.hmdb.ca/metabolites/HMDB48751
Set type: metabolite
Association: protein-metabolite associations by manual literature curation
Measurement: association by literature curation

Genes (34):
- P4HB (prolyl 4-hydroxylase subunit beta)
- PNPLA4 (patatin like domain 4, phospholipase and triacylglycerol lipase)
- APOE (apolipoprotein E)
- APOA1 (apolipoprotein A1)
- CETP (cholesteryl ester transfer protein)
- MGLL (monoglyceride lipase)
- CPT2 (carnitine palmitoyltransferase 2)
- CEL (carboxyl ester lipase)
- MOGAT1 (monoacylglycerol O-acyltransferase 1)
- MTTP (microsomal triglyceride transfer protein)
- LIPG (lipase G, endothelial type)
- PLB1 (phospholipase B1)
- CES1 (carboxylesterase 1)
- PNLIPRP2 (pancreatic lipase related protein 2 (gene/pseudogene))
- PNLIPRP1 (pancreatic lipase related protein 1)
- LIPA (lipase A, lysosomal acid type)
- DGAT2 (diacylglycerol O-acyltransferase 2)
- MOGAT3 (monoacylglycerol O-acyltransferase 3)
- LIPE (lipase E, hormone sensitive type)
- APOC3 (apolipoprotein C3)
- CD36 (CD36 molecule (CD36 blood group))
- LIPC (lipase C, hepatic type)
- DGAT1 (diacylglycerol O-acyltransferase 1)
- APOA4 (apolipoprotein A4)
- CPT1B (carnitine palmitoyltransferase 1B)
- CPT1A (carnitine palmitoyltransferase 1A)
- APOA5 (apolipoprotein A5)
- PNLIP (pancreatic lipase)
- APOB (apolipoprotein B)
- SLC27A1 (solute carrier family 27 member 1)
- MOGAT2 (monoacylglycerol O-acyltransferase 2)
- LIPF (lipase F, gastric type)
- LPL (lipoprotein lipase)
- PNPLA3 (patatin like domain 3, 1-acylglycerol-3-phosphate O-acyltransferase)
